Organism: Homo sapiens
Source: Harmonizome dataset DISEASES Text-mining Gene-Disease Association Evidence Scores
Set type: disease
Association: gene-disease associations from automated text-mining of biomedical literature
Measurement: association by text-mining

Genes (85):
- CRISP2 (cysteine rich secretory protein 2)
- CES5A (carboxylesterase 5A)
- MAPDA (N6-Methyl-AMP deaminase)
- PDCD11 (programmed cell death 11)
- REV1 (REV1 DNA directed polymerase)
- TRPC4AP (transient receptor potential cation channel subfamily C member 4 associated protein)
- SPAG11A (sperm associated antigen 11A)
- CCT5 (chaperonin containing TCP1 subunit 5)
- PSMG3 (proteasome assembly chaperone 3)
- SPAG11B (sperm associated antigen 11B)
- PID1 (phosphotyrosine interaction domain containing 1)
- TNP1 (transition protein 1)
- ARSI (arylsulfatase family member I)
- CLPP (caseinolytic mitochondrial matrix peptidase proteolytic subunit)
- IFI44L (interferon induced protein 44 like)
- HLA-B (major histocompatibility complex, class I, B)
- ATP5F1B (ATP synthase F1 subunit beta)
- DLST (dihydrolipoamide S-succinyltransferase)
- BIN2 (bridging integrator 2)
- CRP (C-reactive protein)
- SNORA29 (small nucleolar RNA, H/ACA box 29)
- CYP20A1 (cytochrome P450 family 20 subfamily A member 1)
- KLK3 (kallikrein related peptidase 3)
- AKR7A2 (aldo-keto reductase family 7 member A2)
- SPAM1 (sperm adhesion molecule 1)
- DYNLRB1 (dynein light chain roadblock-type 1)
- PDIA3 (protein disulfide isomerase family A member 3)
- HM13 (histocompatibility minor 13)
- TOB1 (transducer of ERBB2, 1)
- TNFRSF13C (TNF receptor superfamily member 13C)
- ZNF77 (zinc finger protein 77)
- UBA52 (ubiquitin A-52 residue ribosomal protein fusion product 1)
- PLOD1 (procollagen-lysine,2-oxoglutarate 5-dioxygenase 1)
- STAB2 (stabilin 2)
- SH3BP5 (SH3 domain binding protein 5)
- MSMB (microseminoprotein beta)
- CD79A (CD79a molecule)
- PLIN1 (perilipin 1)
- BIN1 (bridging integrator 1)
- PRTN3 (proteinase 3)
- RNASE1 (ribonuclease A family member 1, pancreatic)
- POLI (DNA polymerase iota)
- KCNAB2 (potassium voltage-gated channel subfamily A regulatory beta subunit 2)
- CRLF1 (cytokine receptor like factor 1)
- GAN (gigaxonin)
- CYBB (cytochrome b-245 beta chain)
- WFDC2 (WAP four-disulfide core domain 2)
- MSH6 (mutS homolog 6)
- MRAP (melanocortin 2 receptor accessory protein)
- TUBA1A (tubulin alpha 1a)
- IKBKB (inhibitor of nuclear factor kappa B kinase subunit beta)
- BCKDHA (branched chain keto acid dehydrogenase E1 subunit alpha)
- H4C2 (H4 clustered histone 2)
- H4C4 (H4 clustered histone 4)
- H4C15 (H4 clustered histone 15)
- H4C1 (H4 clustered histone 1)
- H4C12 (H4 clustered histone 12)
- H4C6 (H4 clustered histone 6)
- H4C3 (H4 clustered histone 3)
- H4C5 (H4 clustered histone 5)
- H4C11 (H4 clustered histone 11)
- H4C9 (H4 clustered histone 9)
- H4C8 (H4 clustered histone 8)
- H4C14 (H4 clustered histone 14)
- H4C16 (H4 histone 16)
- H4C13 (H4 clustered histone 13)
- LY96 (lymphocyte antigen 96)
- TEF (TEF transcription factor, PAR bZIP family member)
- PIK3C2A (phosphatidylinositol-4-phosphate 3-kinase catalytic subunit type 2 alpha)
- RNASE2 (ribonuclease A family member 2)
- MPO (myeloperoxidase)
- COMP (cartilage oligomeric matrix protein)
- CALD1 (caldesmon 1)
- ITGA2 (integrin subunit alpha 2)
- CD4 (CD4 molecule)
- AFP (alpha fetoprotein)
- ST8SIA2 (ST8 alpha-N-acetyl-neuraminide alpha-2,8-sialyltransferase 2)
- RELA (RELA proto-oncogene, NF-kB subunit)
- CD163 (CD163 molecule)
- CD6 (CD6 molecule)
- TNFSF13B (TNF superfamily member 13b)
- HMGB1 (high mobility group box 1)
- CARD17P (caspase recruitment domain family member 17, pseudogene)
- IFNA2 (interferon alpha 2)
- CHGA (chromogranin A)

Set: epididymitis
